ciliary basal body organization
Rattus norvegicus, Gene Ontology annotations

A process that is carried out at the cellular level which results in the assembly, arrangement of constituent parts, or disassembly of a ciliary basal body, a short cylindrical array of microtubules and associated proteins found at the base of a eukaryotic cilium (also called flagellum).

Identifier: GO:0032053
Parent terms: is a microtubule organizing center organization; is a cilium organization
Aspect: biological process
Evidence codes: ISO sequence orthology; ISS sequence or structural similarity

Genes annotated directly (6):
- Ccp110 (centriolar coiled-coil protein 110): involved in, ISO
- Dzip1 (DAZ interacting zinc finger protein 1): involved in, ISO
- Foxj1 (forkhead box J1): involved in, ISS; ISO
- Ccdc57 (coiled-coil domain containing 57): acts upstream of or within, ISO
- Ulk4 (unc-51 like kinase 4): acts upstream of or within, ISO
- Crocc (ciliary rootlet coiled-coil, rootletin): acts upstream of or within, ISO
